Human gammaherpesvirus 8 ORF47 (gene: ORF47)
Homo sapiens, Enrichr library Virus-Host PPI P-HIPSTer 2020

Set type: human proteins that interact, or are predicted to interact, with a virus or viral protein
Resource: http://phipster.org/

Genes (27):
YWHAB GRB2 CDK2 BAG3 BRCA1 YWHAG STAT3 MSN SFN ARHGEF4 MDM2 GSK3B TRIB3 CSNK2A1 PSMD4 YWHAE FN1 ITGA4 SRC ATM PSMD1 STAT1 YWHAZ YWHAQ YWHAH
STK32A VCAM1
